GO term: prosaposin receptor activity
Species: Homo sapiens
Database: Gene Ontology annotations
Description: Combining with prosaposin to initiate a change in cell activity. Prosaposin is the glycoprotein precursor of four cleavage products (saposins A, B, C and D).
Identifier: GO:0036505
Synonyms: prosaposin-activated receptor activity
Parent terms: is a G protein-coupled receptor activity
Aspect: molecular function
Evidence codes: IBA biological aspect of ancestor; IDA direct assay; IEA electronic annotation

Genes annotated directly (2):
- GPR37 (G protein-coupled receptor 37): enables, IDA (has input PSAP) PMID:23690594; IBA; IEA
- GPR37L1 (G protein-coupled receptor 37 like 1): enables, IDA (has input PSAP) PMID:23690594

Shown not to apply (1):
- GPR37L1 : enables, IDA PMID:27072655; IDA PMID:28688853
